Organism: Homo sapiens
Source: miEAA, miRWalk GO mature

microRNAs (27):
hsa-miR-615-3p hsa-miR-200c-3p hsa-miR-200b-3p hsa-miR-34b-3p hsa-miR-19b-1-5p hsa-miR-200a-3p hsa-miR-141-3p hsa-miR-296-3p hsa-miR-1-3p hsa-miR-429 hsa-miR-18a-3p hsa-miR-99b-5p hsa-miR-92b-3p hsa-miR-375-3p hsa-miR-335-5p hsa-miR-7-5p hsa-miR-98-5p hsa-miR-16-5p hsa-miR-17-5p hsa-miR-21-5p hsa-miR-149-5p hsa-miR-424-5p hsa-miR-124-3p hsa-let-7b-5p hsa-miR-524-5p
hsa-miR-320a-3p hsa-miR-34a-5p

microRNA set: GO0045446 endothelial cell differentiation
